Organism: Homo sapiens
Source: Harmonizome dataset PFOCR Pathway Figure Associations 2023
Set type: pathway

Genes (8):
AATF, BCL2, TP53, CDKN2A, MDM2, TP53INP1, CDC25A, ATM

Set: PMC2778015__F3
Master regulator miRNA of oncogenic and tumor suppressor (Pathway Figure Optical Character Recognition, )
Study: PMC2778015
Link: https://pfocr.wikipathways.org/figures/PMC2778015__F3.html
